# amylin receptor activity

Organism: Bos taurus
Source: Gene Ontology annotations
Aspect: molecular function
Evidence codes: IEA electronic annotation

Combining with amylin to initiate a change in cell activity.

Genes annotated directly (1):
- RAMP3 (receptor activity modifying protein 3): enables, IEA

Identifier: GO:0097643
Parent terms: is a calcitonin family receptor activity
